Cell type: Alpha cell (α cell), Pancreatic islet
Species: Mus musculus
Database: CellMarker 2.0
Cell Ontology: CL:0000171
Papers: Characterizing pancreatic b-cell heterogeneity in the streptozotocin model by single-cell transcriptomic analysis. Molecular metabolism 2020 (PMID 32247924) | Purification of pancreatic endocrine subsets reveals increased iron metabolism in beta cells. Molecular metabolism 2020 (PMID 32763423) | Single cell transcriptomics reveal trans-differentiation of pancreatic beta cells following inactivation of the TFIID subunit Taf4. Cell death & disease 2021 (PMID 34385420) | Increased glycolysis affects 尾-cell function and identity in aging and diabetes. Molecular metabolism 2021 (PMID 34871777)
Tissue: Pancreatic islet
Condition: normal

Marker genes (10):
- Arx (aristaless related homeobox): experiment (PMID 32763423)
- Gcg (glucagon): experiment (PMID 32763423, 34385420, 34871777)
- Irx1 (Iroquois homeobox 1): experiment (PMID 32763423)
- Irx2 (Iroquois homeobox 2): experiment (PMID 32763423)
- Mafb (MAF bZIP transcription factor B): experiment (PMID 32763423, 34871777)
- Pou3f4 (POU domain, class 3, transcription factor 4): experiment (PMID 32763423)
- Pou6f2 (POU domain, class 6, transcription factor 2): experiment (PMID 32763423)
- Slc7a2 (solute carrier family 7 (cationic amino acid transporter, y+ system), member 2): experiment (PMID 32763423)
- Sstr2 (somatostatin receptor 2): experiment (PMID 32763423)
- Ttr (transthyretin): experiment (PMID 32763423)
